# ESCO2

Organism: Homo sapiens
Source: Harmonizome dataset Pathway Commons Protein-Protein Interactions
Set type: interacting protein
Association: protein-protein associations from low-throughput or high-throughput protein-protein interaction data
Measurement: association by data aggregation

establishment of sister chromatid cohesion N-acetyltransferase 2. This gene encodes a protein that may have acetyltransferase activity and may be required for the establishment of sister chromatid cohesion during the S phase of mitosis. Mutations in this gene have been associated with Roberts syndrome. [provided by RefSeq, Jul 2008] (NCBI Entrez Gene Database, 157570)

Genes (76):
- ALYREF (Aly/REF export factor)
- BCLAF1 (BCL2 associated transcription factor 1)
- BMI1 (BMI1 proto-oncogene, polycomb ring finger)
- CBX8 (chromobox 8)
- CHAMP1 (chromosome alignment maintaining phosphoprotein 1)
- CSNK2A1 (casein kinase 2 alpha 1)
- CSNK2B (casein kinase 2 beta)
- DGKZ (diacylglycerol kinase zeta)
- DIMT1 (DIM1 rRNA methyltransferase and ribosome maturation factor)
- EHMT2 (euchromatic histone lysine methyltransferase 2)
- EP300 (EP300 lysine acetyltransferase)
- FBL (fibrillarin rRNA 2'-O-methyltransferase)
- GTPBP4 (GTP binding protein 4)
- H2AC4 (H2A clustered histone 4)
- H2BC1 (H2B clustered histone 1)
- H2BC3 (H2B clustered histone 3)
- H4C6 (H4 clustered histone 6)
- HDAC1 (histone deacetylase 1)
- HDAC2 (histone deacetylase 2)
- HDAC4 (histone deacetylase 4)
- HLF (HLF transcription factor, PAR bZIP family member)
- HMGN5 (high mobility group nucleosome binding domain 5)
- IGF2BP1 (insulin like growth factor 2 mRNA binding protein 1)
- IGF2BP2 (insulin like growth factor 2 mRNA binding protein 2)
- IGF2BP3 (insulin like growth factor 2 mRNA binding protein 3)
- ILF2 (interleukin enhancer binding factor 2)
- ILF3 (interleukin enhancer binding factor 3)
- KDM1A (lysine demethylase 1A)
- KIF20B (kinesin family member 20B)
- KRI1 (KRI1 homolog)
- KRR1 (KRR1 small subunit processome component)
- LIG3 (DNA ligase 3)
- LTV1 (LTV1 ribosome biogenesis factor)
- MOV10 (Mov10 RNA helicase)
- NBN (nibrin)
- NFIL3 (nuclear factor, interleukin 3 regulated)
- NOP2 (NOP2 nucleolar protein)
- NPM1 (nucleophosmin 1)
- NUCLEOLIN (nucleolin multifunctional protein)
- OGA (O-GlcNAcase)
- PCGF1 (polycomb group ring finger 1)
- PCGF2 (polycomb group ring finger 2)
- PCGF3 (polycomb group ring finger 3)
- PCGF5 (polycomb group ring finger 5)
- PCGF6 (polycomb group ring finger 6)
- PDCD11 (programmed cell death 11)
- PDS5A (PDS5 cohesin associated factor A)
- PDS5B (PDS5 cohesin associated factor B)
- PHC2 (polyhomeotic homolog 2)
- PHF21A (PHD finger protein 21A)
- PPAN (peter pan homolog)
- PUM3 (pumilio RNA binding family member 3)
- RACK1 (receptor for activated C kinase 1)
- RAD21 (RAD21 cohesin complex component)
- RCOR1 (REST corepressor 1)
- RING1 (ring finger protein 1)
- RNF2 (ring finger protein 2)
- SETD2 (SET domain containing 2, histone lysine methyltransferase)
- SETDB1 (SET domain bifurcated histone lysine methyltransferase 1)
- SMC1A (structural maintenance of chromosomes 1A)
- SMC3 (structural maintenance of chromosomes 3)
- SPAG9 (sperm associated antigen 9)
- STAG1 (STAG1 cohesin complex component)
- STAG2 (STAG2 cohesin complex component)
- STAU1 (staufen double-stranded RNA binding protein 1)
- SUV39H1 (SUV39H1 histone lysine methyltransferase)
- TSR1 (TSR1 ribosome maturation factor)
- UBC (ubiquitin C)
- UBR1 (ubiquitin protein ligase E3 component n-recognin 1)
- WAPL (WAPL cohesin release factor)
- YBX1 (Y-box binding protein 1)
- YBX3 (Y-box binding protein 3)
- YTHDC2 (YTH N6-methyladenosine RNA binding protein C2)
- ZCCHC3 (zinc finger CCHC-type containing 3)
- ZFR (zinc finger RNA binding protein)
- ZNF717 (zinc finger protein 717)

Link: http://www.ncbi.nlm.nih.gov/gene/157570
